microRNA set: regulation of spontaneous synaptic transmission (GO:0150003)
Species: Mus musculus
Database: miEAA, GO Annotations indirect mature

microRNAs (26):
mmu-miR-106a-5p, mmu-miR-124-3p, mmu-miR-135a-5p, mmu-miR-136-5p, mmu-miR-15a-5p, mmu-miR-16-5p, mmu-miR-17-5p, mmu-miR-200b-3p, mmu-miR-20a-5p, mmu-miR-223-3p, mmu-miR-26a-5p, mmu-miR-297a-5p, mmu-miR-297b-5p, mmu-miR-297c-5p, mmu-miR-324-3p, mmu-miR-329-3p, mmu-miR-362-3p, mmu-miR-362-5p, mmu-miR-466f-3p, mmu-miR-466i-3p, mmu-miR-466m-3p, mmu-miR-466o-3p, mmu-miR-541-5p, mmu-miR-568, mmu-miR-664-3p,
mmu-miR-703
